protein localization to ciliary membrane
Bos taurus, Gene Ontology annotations

A process in which a protein is transported to, or maintained in, a location within a ciliary membrane.

Identifier: GO:1903441
Synonyms: protein localisation in ciliary membrane; protein localisation to ciliary membrane; protein localization in ciliary membrane
Parent terms: is a protein localization to cilium; is a protein localization to membrane; is a protein localization to cell periphery
Child terms with annotated genes: receptor localization to non-motile cilium (2)
Aspect: biological process
Evidence codes: IEA electronic annotation; ISS sequence or structural similarity

Genes annotated directly (1):
- ARL3 (ADP ribosylation factor like GTPase 3): involved in, ISS

Genes annotated directly: involved in, IEA (5):
BLOC1S6, GGA1, TRIP11, IFT20, RABEP1

Further genes annotated to more specific terms (2):
ARL13A, BBIP1
